Organism: Homo sapiens
Source: Harmonizome dataset CCLE Cell Line Gene Mutation Profiles
Set type: cell line
Association: gene-cell line associations by mutation of gene in cell line
Measurement: gene mutation by hybrid capture sequencing

Genes (86):
GUCY2C, EPHA4, CDK13, TEC, KRAS, CCND3, NCAM1, NR1H2, SMAD4, DST, NEK3, LRP1B, FGFR3, FBN1, AXIN1, PDK4, MAP3K14, NRK, ILK, PAX5, MAP3K4, ADAM17, ADGRG4, AKAP12, CEP43,
NCOA3, PRKDC, TTN, DCLK3, TRPS1, ADGRB3, PTK6, CACNB2, MAML2, AKAP9, MLLT3, RBPJ, HNF1A, ASPH, ACACA, PGGT1B, AAK1, NPR1, HNRNPH1, STAT6, STK31, FLI1, ROBO1, TOX3, MAML3,
GRIA3, VEGFC, ITGB4, TP63, TP53, KLK7, NUP153, MYO3B, TOPBP1, GLI3, PKN2, TNRC6B, MSH3, MAPKAPK3, ADAM28, AURKC, GRK7, DYRK1A, LAMA1, MERTK, PAX3, CHD9, MYH11, LETM2, MAP3K1,
ITPR2, CREBBP, ALPK2, TRIM33, CLTCL1, MAPKBP1, TRIM67, TTBK1, CNTN6, MYC, VPS13B

Gene set: NUDHL1
cell line derived from haematopoietic_and_lymphoid_tissue (Cancer Cell Line Encyclopedia)
